catecholaminergic polymorphic ventricular tachycardia 4
Homo sapiens, GenCC gene-disease validity submissions

Identifier: MONDO:0013966

Genes (1):
- CALM1 (calmodulin 1): strong (autosomal dominant, Genomics England PanelApp); strong (autosomal dominant, Labcorp Genetics (formerly Invitae)) PMID:23040497 PMID:23388215; moderate (autosomal dominant, G2P) PMID:23040497 PMID:24563457
